Organism: Homo sapiens
Source: miEAA, NPInter mature

microRNAs (19):
hsa-miR-1224-3p hsa-miR-1236-3p hsa-miR-1255a hsa-miR-1255b-5p hsa-miR-1277-3p hsa-miR-1827 hsa-miR-3065-3p hsa-miR-30c-1-3p hsa-miR-3189-3p hsa-miR-329-3p hsa-miR-383-5p hsa-miR-4280 hsa-miR-4299 hsa-miR-4314 hsa-miR-542-3p hsa-miR-617 hsa-miR-629-3p hsa-miR-635 hsa-miR-877-3p

microRNA set: MRPL27
